Transcription factor: ZSCAN9 (zinc finger and SCAN domain containing 9)
Species: Homo sapiens
Database: ChEA3 tissue library, adipose
Content: genes co-expressed with the factor in samples of this tissue

Co-expressed genes (300):
HARS2, ZNF449, CRYGS, ORMDL1, MFSD8, TIA1, TRMT13, MIS12, SUPT7L, ERMARD, PGBD1, ZSCAN16, BTN2A1, ZDHHC6, RNF146, MTERF2, ZNF540, ABCA11P, IQCB1, ZNF211, FBXO3, CGGBP1, ERCC3, PCMTD2, CEBPG,
USPL1, IST1, TUBE1, HSDL1, ZBTB26, SNRNP48, BTN2A3P, SAXO6, ANKRD49, LIG4, TSN, TTC32, NEK3, GMPR2, EIF2B5, ZNF204P, POLR3F, MRPS25, FANCL, ZBTB14, UPF3B, MRFAP1L1, BDH2, EXOSC9, METTL14,
SS18L1, ZBED8, NR2C1, ZRANB2, FYRD1, MTNAP1, LRRC39, ARGLU1, CTC-559E9.6, PJVK, AP3M2, GLOD4, TARBP1, RP11-468E2.1, TMEM168, CIAO1, RNF170, CD46, SRP9, PLEKHF2, SEPSECS, PLPBP, ZNF700, NCBP2, ZNF10,
MED7, MEAF6, TAF7, OCIAD1, ACYP1, SRSF8, RP11-278C7.1, C11orf58, ERCC5, RFXAP, GNRH1, CLDND1, BUD13, RPL23P2, SLC25A27, AC069282.6, ZDHHC17, LEPROT, TRIM60P18, ZNF224, CDRT4, RCBTB2, OTUD6B, SACM1L, RPL22,
CMTR2, PRPS1P2, VCPKMT, FMO4, GORAB, ADAT2, ACTR6, NUP42, ZNF682, NUDT12, PDCD6IP, THOC1, ZCCHC10, PSMC6, SCP2, SLC35A1, TMEM167B, ANAPC4, COA5, METTL4, TTC33, ZNF84, PIGC, RBM22, PABIR1,
ZNF230, MORF4L1, PSME3IP1, TSNAX, SPIN1, DDX42, RP11-686D22.7, RWDD3, SRSF11, MSL3, DORIP1, GABPA, ATG14, ABHD3, TDP2, BTN2A2, IMPG1, DNAJC8, PHF10, CWC25, CCDC121, ZNF83, FPGT, ZNF304, VIP,
HSF2, CLK1, TMEM126B, ZNF691, SMARCE1, CH17-258A22.4, THAP12, DDX1, RCBTB1, ZNF266, FAR1, TLCD4-RWDD3, ZNF251, ZMAT1, CEP120, NGDN, RP13-104F24.1, SLU7, ANKRA2, GNPAT, NUP54, SPIN3, LBR, SF3B1, CDC16,
VAMP3, UBXN4, PARP2, H2AZ2, STX12, RP11-673C5.1, METTL18, RIMKLB, TTC14, UBA5, ODR4, SSB, ANKRD29, LAMTOR3, KRCC1, CCNT2, ZNF781, RNF13, ANKRD10, EIF2B1, LUC7L3, COMMD3, MTRF1, ZNF182, RNFT1,
HP1BP3, GOLGA8J, RPP30, CEP57, MGST1, BMI1, ZNF418, PSMC1, SCML1, C4orf33, GPRASP2, ZNF491, CREBL2, VPS45, DCUN1D4, VPS29, ZNF181, DCAF8, PHF11, RP11-488L18.4, BCAP29, WSB1, AP1S2, LRRCC1, TTC1,
ZFAND1, RYK, TSPAN13, COG1, CMPK1, STX16, CCDC82, UBC, HMGN4, C21orf140, SLC46A3, HTATSF1, REEP5, TOMM20, SNRPA1, LRRC40, EBAG9, GOLGA7, SNX5, UBA2, CCDC68, EMC2, MSANTD2, PRPF38B, RPL7,
NDUFA5, ZNF350, TRAPPC13, RP11-686D22.3, KRABD4, CTSO, RBM26, PPP4R1L, RBM3, UBR7, RABL3, ELMOD2, LIMA1, CCDC174, CEPT1, ADGRL4, DYNC1LI2, HPF1, NACA, IKZF5, TMBIM6, EAPP, LUC7L2, SPCS2, PPWD1,
ZNF155, CDV3, ZBTB33, DMTF1, ZNF25, IGLV5-52, CBR4, LRRIQ3, RTRAF, JKAMP, ABRAXAS2, AMY2B, GPBP1, IFNGR1, SAP30L, TAF9B, RP11-835E18.4, EXOSC8, CRBN, SEPTIN10, PRPF3, SYPL1, PCNP, CHMP5, C10orf88
